# Transitional B cell, Undefined, Melanoma

Organism: Homo sapiens
Source: CellMarker 2.0
Tissue: Undefined
Condition: Melanoma

Marker genes (5):
- CD19 (CD19 molecule): experiment (PMID 31942075)
- CD24 (CD24 molecule): experiment (PMID 31942075)
- CD38 (CD38 molecule): experiment (PMID 31942075)
- IgD: experiment (PMID 31942075)
- MME (membrane metalloendopeptidase): reported as CD10; experiment (PMID 31942075)

Cell Ontology: CL:0000818
Papers: B cells and tertiary lymphoid structures promote immunotherapy response. Nature 2020 (PMID 31942075)
